# abolished protein localization to subtelomeric heterochromatin

Organism: Schizosaccharomyces pombe
Source: PomBase single-locus phenotype annotations

A cell phenotype observed in the vegetative growth phase of the life cycle in which the localization of a protein to subtelomeric heterochromatin is abolished.

Genes whose perturbation gives this phenotype (4):
- swi6 (heterochromatin (HP1) family chromodomain protein Swi6): swi6delta (deletion, Chromatin immunoprecipitation experiment) PMID:16762840; swi6delta (deletion, Chromatin immunoprecipitation experiment) PMID:15372076; swi6delta (deletion, Chromatin immunoprecipitation experiment) PMID:18809570
- taz1 (telomere length regulator): taz1delta (deletion, Chromatin immunoprecipitation experiment) PMID:22279046; taz1delta (deletion, microscopy) PMID:12196391
- chp2 (heterochromatin (HP1) family chromodomain protein Chp2): chp2delta (deletion, Chromatin immunoprecipitation experiment) PMID:18809570
- bub1 (protein kinase Bub1): bub1delta (deletion, Chromatin immunoprecipitation experiment) PMID:26804021

Identifier: FYPO:0005396
Synonyms: abolished protein localisation to subtelomeric heterochromatin during vegetative growth; protein localization to subtelomeric heterochromatin during vegetative growth abolished
Parent terms: is a abnormal protein localization to chromatin during vegetative growth; is a abolished protein localization to chromatin
